GO term: junctional membrane complex
Species: Canis lupus familiaris
Database: Gene Ontology annotations
Description: Complex formed in muscle cells between the membrane of the sarcoplasmic reticulum and invaginations of the plasma membrane (T-tubules).
Identifier: GO:0030314
Parent terms: is a protein-containing complex; part of sarcoplasm
Aspect: cellular component
Evidence codes: IBA biological aspect of ancestor; IEA electronic annotation

Genes annotated directly: part of, IEA; IBA (4):
JPH1 JPH2 JPH3 JPH4

Genes annotated directly: part of, IEA (4):
RYR3, CASQ2, RYR1, BAG5
